Organism: Candida albicans SC5314
Source: Gene Ontology annotations
Aspect: molecular function
Evidence codes: IEA electronic annotation

Genes annotated directly (1):
- CAALFM_C501290CA (putative monooxygenase): enables, IEA

GO term: 3-demethoxyubiquinol 3-hydroxylase activity
Catalysis of the reaction: a 6-methoxy-3-methyl-2-all-trans-polyprenyl-1,4-benzoquinol + donor-H2 + O2 = acceptor + a 3-demethylubiquinol + H2O.
Identifier: GO:0008682
Parent terms: is a monooxygenase activity; is a oxidoreductase activity, acting on paired donors, with incorporation or reduction of molecular oxygen
